# positive regulation of oligodendrocyte progenitor proliferation

Organism: Sus scrofa
Source: Gene Ontology annotations
Aspect: biological process
Evidence codes: IEA electronic annotation; ISS sequence or structural similarity

Any process that activates or increases the rate or extent of oligodendrocyte progenitor proliferation.

Genes annotated directly (1):
- LRP2 (LDL receptor related protein 2): involved in, IEA; ISS

Identifier: GO:0070447
Synonyms: positive regulation of oligodendrocyte precursor proliferation
Parent terms: is a positive regulation of gliogenesis; is a regulation of oligodendrocyte progenitor proliferation; is a positive regulation of neural precursor cell proliferation
Regulates: positively regulates oligodendrocyte progenitor proliferation
